Relations of Homo sapiens DHX40 in MSigDB transcription factor motif sets, through Pathway Commons

DHX40 has its expression controlled by AHR; AR; ATF6; CEBPG; CREB1; ELK1; FOXF2; HNF1A; JUN; LEF1; MAZ; NR3C1; RFX1; SMAD4; SOX5; SOX9; SRY; TCF3; TFDP1; ZIC2.